Organism: Canis lupus familiaris
Source: Gene Ontology annotations
Aspect: biological process
Evidence codes: IEA electronic annotation

Genes annotated directly (1):
- XPR1 (xenotropic and polytropic retrovirus receptor 1): involved in, IEA

GO term: cellular response to phosphate starvation
Any process that results in a change in state or activity of a cell (in terms of movement, secretion, enzyme production, gene expression, etc.) as a result of deprivation of phosphate.
Identifier: GO:0016036
Parent terms: is a cellular response to starvation
